negative regulation of cell growth (GO:0030308)
Caenorhabditis elegans, WormEnrichr library GO Biological Process AutoRIF

Set type: genes linked to the term through PubMed papers that mention both

Genes (75):
agef-1 akt-1 akt-2 apr-1 arf-1 atf-6 cdt-1 cdt-2 ced-3 ced-4 ced-9 cul-4 daf-1 daf-16 daf-2 daf-4 dbl-1 ddb-1 dpy-27 dsh-2 egl-1 egl-17 F46C5.9 gld-1 glp-1
hlh-6 hsp-4 hsp-6 ina-1 inx-14 inx-21 inx-22 inx-8 inx-9 let-23 lig-4 lin-12 lin-3 mig-15 mig-38 mig-5 nas-12 nck-1 nfya-1 nfyb-1 nfyc-1 nhr-48 nlg-1 pek-1 phat-5
puf-3 puf-5 rbg-3 rpm-1 rsa-2 scl-3 sem-5 sgk-1 shc-1 skn-1 sma-6 smc-4 srlf-30 swsn-4 sys-1 tbx-2 tln-1 unc-101 wdr-23 wrm-1 wrt-3 xbp-1 Y76B12C.3 Y8A9A.2 zyg-1
